# heavy drinking

Organism: Homo sapiens
Source: DisGeNET, all sources
Class: Mental or Behavioral Dysfunction

Score 0.3 or more (7):
- GRIK1 (glutamate ionotropic receptor kainate type subunit 1)
- PON1 (paraoxonase 1)
- GHRL (ghrelin and obestatin prepropeptide)
- GGTLC1 (gamma-glutamyltransferase light chain 1)
- MIR143 (microRNA 143)
- MIR203A (microRNA 203a)
- HTR3A (5-hydroxytryptamine receptor 3A)

Score 0.1 to 0.3 (1):
- ALDH2 (aldehyde dehydrogenase 2 family member)

Score below 0.1, mostly text-mined (49):
ADH1B DRD4 OPRM1 SLC6A4 ADH1C CHRNA4 CRHR1 DRD2 DDX53 ADRB2 AGRP AMD1 AMD1P2 APOE CALM1 CALM2 CALM3 CAV1 CD14 EGR1 ERBB2 FKBP5 FLII GATA4 GPT
HFE IFIT3 IL6 MTHFR PDYN PER1 POMC REL SMS TNFRSF1A GHS ARHGEF5 SQSTM1 CHRNA6 ARTN AKR1A1 STIP1 NOP53 ALLC DNAJC5 ANKK1 LOC102724197 LINC02210-CRHR1 H3P7

UMLS: C0687132
